# SYK

Organism: Homo sapiens
Source: Harmonizome dataset PhosphoSitePlus Substrates of Kinases
Set type: kinase
Association: substrate-kinase associations from low-throughput or high-throughput phosphoproteomics data
Measurement: association by data aggregation

spleen tyrosine kinase. This gene encodes a member of the family of non-receptor type Tyr protein kinases. This protein is widely expressed in hematopoietic cells and is involved in coupling activated immunoreceptors to downstream signaling events that mediate diverse cellular responses, including proliferation, differentiation, and phagocytosis. It is thought to be a modulator of epithelial cell growth and a potential tumour suppressor in human breast carcinomas. Alternatively spliced transcript variants encoding different isoforms have been found for this gene. [provided by RefSeq, Mar 2010] (NCBI Entrez Gene Database, 6850)

Genes (33):
ARHGDIB BLNK BTK CBL CD79A CFTR DBNL DUSP3 FCGR2A FCGR2C GCSAM HCLS1 IKZF1 LAT2 LCP2 MAP4K1 MAPT NRIP1 PIP5K1B PLCG1 PLCG2 PRKACA PRKCA PRKCB PYCARD
RHBG SH3BP2 SHC1 SLC4A1 SNCA STAT5A SWAP70 SYK

Link: http://www.ncbi.nlm.nih.gov/gene/6850
